inner mitochondrial membrane organization
Aspergillus nidulans FGSC A4, Gene Ontology annotations

A process that is carried out at the cellular level which results in the assembly, arrangement of constituent parts, or disassembly of the mitochondrial inner membrane.

Identifier: GO:0007007
Synonyms: inner mitochondrial membrane organisation; mitochondrial inner membrane organization
Parent terms: is a mitochondrial membrane organization
Child terms with annotated genes: protein insertion into mitochondrial inner membrane from matrix (5); cristae formation (4); protein insertion into mitochondrial inner membrane (8); mitochondrial inner membrane fusion (1)
Aspect: biological process
Evidence codes: IBA biological aspect of ancestor; IEA electronic annotation

Genes annotated directly (1):
- phb1 (prohibitin subunit PHB1): involved in, IEA

Genes annotated directly: involved in, IBA (4):
- ANIA_04508 (protein bxiA)
- she9 (protein she9)
- aim24
- ANIA_06375 (uncharacterized protein)

Further genes annotated to more specific terms (17):
ANIA_01347 tom70 ANIA_05724 ANIA_07549 ANIA_04633 ANIA_06397 tim13 ANIA_08059 ANIA_03131 mic60 ANIA_08179 ANIA_08793 ANIA_11136 ANIA_10453 tim10 ANIA_08229 ANIA_01093
